# CHLORPROMAZINE

Organism: Homo sapiens
Source: Enrichr library DGIdb Drug Targets 2024
Set type: protein targets of a drug or compound
Resource: https://dgidb.org/

Genes (21):
ABCB1 ABCG2 BDNF CCK CYP1A2 CYP2D6 CYP2E1 CYP3A4 DRD2 DRD3 DRD4 EPM2A HSPA4 HTR2A HTR7 IDH1 MTHFR NR1I2 NTS THPO TP53
